Red Blood Cell Count measurement
Homo sapiens, DisGeNET, all sources

UMLS: C0014772
Class: Laboratory Procedure

Score 0.1 to 0.3 (717):
ABO, ACO1, ACTN3, ADCY5, ADH1B, JAG1, AMPD3, ANGPT1, ANK1, APOE, APP, FAS, ABCC6, BMAL1, ATF3, ATM, ATP2B4, ATR, AXL, AZGP1, BCL2, BCL7A, BIK, BNIP3L, DST,
BUB1, BYSL, C2, MYRF, TMEM258, CA8, CACNA1C, CASP9, RUNX1, CCND3, CD36, CDA, CDC25B, CDC27, CDK6, CHD4, ABCC2, COL1A1, COL4A3, CRAT, CSPG4, CTBP2, CTF1, CYP17A1, CYP21A2,
DAP, DNASE2, DR1, E2F2, TYMP, EDN1, EDNRA, EMP2, EPAS1, ERG, ESR2, ETF1, ETV5, MECOM, FBLN1, FARSA, FHL3, FNTB, FUCA1, FYB1, G6PD, GAS6, GCDH, GCKR, GDF2,
B4GALT1, GMDS, GMPR, GNG7, GRB10, BRF1, GYPA, HBB, HBZ, HFE, NRG1, HK1, HLA-B, HLA-DQA1, HLA-DQA2, HLF, HLCS, HMGB1, HNF4A, HNF4G, HOXA9, HOXD10, HOXD11, HTR4, ITGA1,
ITGAL, ITGB6, ITIH3, ITPR2, ITPR3, JAK2, KCNC4, KCNJ12, KCNN4, KIF3C, KLRC2, AFF3, LIPC, LLGL2, LMO2, LMO7, LPP, LY75, SMAD3, SMAD6, SMAD7, MAN2B1, MAPT, MAX, MCM4,
MDFI, MDM2, MEF2C, MITF, KMT2A, AFF1, AFDN, ALDH6A1, MPP1, MPST, MTHFR, MTX1, MYB, MYO9A, DRG1, NFATC2, NFIA, NFE2L1, NFIB, NFIX, NFKB1, NGF, P2RX7, SERPINE1, PBX1,
PBX3, PEPD, PFAS, ATP8B1, PFKM, PGC, PHKG1, PIK3CA, PKHD1, PLCB3, PLEC, PML, EXOSC9, PPARG, PPP5C, PRIM1, PRKAR1B, PRKCE, PKN2, PROX1, PRRG2, PTBP1, PTPN2, PTPN11, PTPN14,
PTPRC, PVT1, RAD51B, RAF1, RALGDS, ARID4A, RGS3, RORA, RREB1, ACSM3, SALL1, ATXN2, CXCL12, SRSF5, ITSN1, SIM2, SLC2A1, SLC4A2, SLC5A3, SLC17A1, SLC34A1, SMARCD3, SP1, SP4, SPTA1,
SPTBN1, DENND2B, TAF2, TAF4B, TAL1, CNTN2, TBX6, TF, TFDP1, TFR2, TFRC, TG, THBS3, THRB, TNS1, TOP1, TP53, TP53BP1, TPM1, CCT3, TRPS1, TST, TUFM, UBE2E2, UGCG,
USP1, VEGFA, VLDLR, ZAN, WNT3, WNT7B, ZNF12, ZKSCAN1, ZBTB16, ZNF217, TFEB, BRD3, LHX3, NCOA4, CSRP3, HMGA2, NPRL3, SLC14A2, ELL, NRIP1, TRRAP, PICALM, AXIN1, GFI1B, H2AC6,
H2BC4, H4C2, PLA2G6, CMAHP, SUPT3H, PKP4, BCAS1, CGGBP1, DEGS1, KLF7, HSD17B6, EIF4G3, RAB11A, RGS11, TNFRSF10B, KAT2B, ALDH1A2, AP3D1, BTRC, GPRC5A, MTMR6, OSMR, DHRS3, STK17A, NREP,
NHERF2, LONP1, COG1, QKI, MED20, PGS1, CLOCK, KIF20B, KDM4A, CROCC, PPP6R2, ECE2, SETD1A, MLEC, SERTAD2, CTIF, URB2, ARHGEF11, ZEB2, FIG4, SGSM2, TMCC2, SEC16A, IQSEC1, USP3,
SCO2, SH2B3, FAM13A, RCL1, CTDSPL, MSLN, SLC17A2, DENND4A, AKAP8, TRAIP, IKZF1, IRAG1, H2AC5P, ABCA7, DLC1, TESK2, CDC42EP2, TRIM38, UBE2E3, SEMA3C, ANP32B, SORBS1, IFITM2, SCGN, SLC12A7,
STAG3, HBS1L, SLC17A3, IQGAP2, SDCCAG8, CPLX1, FRS3, PDE10A, TSPAN9, ME3, PPARGC1A, C11orf58, DUSP14, HSF2BP, BAZ1A, MAP4K5, AKAP13, SP140, TMC6, FKBP9, PDAP1, EXOC3, SYNPO, COPZ1, DNAJC8,
COBLL1, AAK1, ANKRD26, R3HDM2, PLEKHA6, CEP164, SBNO2, MAST1, KDM2A, CEP131, FBXO21, CNOT1, MYO16, XPO7, KIF1B, TNRC6B, MAST2, LARP4B, ACSBG1, ZC3H4, PLCL2, TBC1D12, ATP11A, KAZN, CUX2,
PPP1R13B, ZFPM2, CBX7, MACF1, TTC33, PSD4, CLDN14, PRKD3, MAFF, FLRT2, BCL2L13, TECPR1, USP49, TRIM58, SH2B1, SPATS2L, DNM3, AUTS2, RAI14, WIPI2, PHGDH, FBXL5, FOXP1, PDE7B, INVS,
SNX5, STK36, NDOR1, SESN1, SMPDL3B, TMEM176B, ANKRD11, C11orf21, NCAPH2, TFCP2L1, HOOK2, PDZRN4, POMT2, PRICKLE4, TBX21, SLC40A1, RRM2B, ARHGEF3, STMN3, HDDC2, NOSIP, MYO15A, TUBD1, GLRX5, BET1L,
SLC25A37, ZBTB7A, PRKAG2, AZIN1, LSR, KLF13, DYNC2LI1, SUFU, WWOX, BCL11A, ZFYVE1, CSNK1G1, A4GALT, ANKIB1, RHOF, EGLN1, OTUD4, ZRANB1, AHI1, BCAS3, TENT5C, PXK, FOCAD, TXNL4B, TRMT61B,
FAM174C, SPATA6L, RFWD3, PBRM1, ACOXL, RNLS, TMEM176A, SMPD3, SOX6, ENOSF1, BMP2K, CARMIL1, ANKRD10, NPLOC4, GPATCH2L, PPP4R3A, FRMD4A, LUC7L, VAC14, ARHGEF40, FAM222B, COA1, DHX32, ADAP2, ASH1L,
MYNN, SLC50A1, PDGFC, MTFR1L, EIF4ENIF1, SLC2A9, BCCIP, SPIRE1, OTOR, PARP6, RNPEPL1, THAP11, PBXIP1, SENP7, GALNT16, PRR12, ARID1B, CC2D2A, BAHCC1, SHROOM3, ZFAT, FBRSL1, EPB41L5, TNRC6C, NCOA5,
MARK4, OVOL2, ZNF462, BACH2, ATG101, GAS5, THADA, ZNF335, PRDM16, SMOC1, SLC39A8, ADGRL4, ZNF106, SUSD1, ANAPC1, MEAF6, IQCH, RFX7, BCL11B, MRPS6, BOLL, ASPSCR1, ATP13A3, RNASEH2B, ARHGAP10,
KLF3-AS1, ZNF322, ANKRD55, PRR5L, MORN1, GRHL2, FRMD1, NAA25, BBOF1, CENPT, CCDC92, CPEB4, TRAF3IP3, TUBB1, RSPH6A, FAM117A, TMEM163, ITM2C, SBF2, TCF7L1, RTBDN, ZMIZ2, ITCH, KLF16, TAF3,
LRMDA, FAM234A, BRIP1, ADGRV1, PPP1R1B, CIAO2A, DOT1L, ZNF512, L3MBTL3, TTBK1, HDGFL2, FCRLA, RSPO3, MFSD2A, SPPL2A, LINGO1, CGNL1, MPND, UBASH3B, TOX2, RERG, FBF1, SSH2, TRIM4, TPD52L3,
EXOC3L2, MACIR, STARD13, LMF2, STRADA, SPECC1, FAM114A1, CCDC102A, H2AZ2, EGLN2, EGLN3, RPLP0P2, KLHL29, ACSM1, SLC16A10, DNAJC24, ZNF641, CMTM3, OR10Z1, PPP1R21, TAF8, ACMSD, LIN54, NCOA7, CCDC26,
NDUFAF6, NOL4L, CTCFL, POGLUT3, TMEM120B, MIPOL1, NRG4, PRR35, ARK2N, TMC4, ZNF362, SEPTIN10, FGD5, ZNF827, ZC2HC1B, LINC01010, CYCSP55, VPS13B, TTLL11, ZFPM1, TMPRSS6, STKLD1, TMEM252, GLIS3, ADAMTS19,
CYS1, ARID2, SPRED2, ZNF584, MARCHF8, TMEM72-AS1, REEP3, CCDC162P, SEMA3D, STXBP4, ZBTB38, RALGAPA1, EHBP1L1, MCM9, SYCE2, WDR72, ZMIZ1-AS1, HECTD4, KANSL1, C20orf203, ZFP41, LINGO4, CIMIP4, DCDC1, FMN1,
ZNF429, LINC-PINT, BLOC1S3, SMIM1, DIPK1A, LINC01118, THA1P, CHCHD10, LINC01122, PCBP1-AS1, TEX41, CASC15, VLDLR-AS1, SNX30, HAPLN4, EIF2AK4, ZYG11A, MIR4435-2HG, PAX8-AS1, MFF-DT, INS-IGF2, LINC02458, NUTM2A-AS1, CCDC192, MAP4K3-DT,
FAM182B, NBAT1, PLIN4, RFX8, MAPT-AS1, HMGA2-AS1, CCNT2-AS1, AHI1-DT, WASHC2FP, LINC02532, STARD4-AS1, LUCAT1, LINC00649, IQCH-AS1, LINC00513, TARID, LINC01968, LINC01569, RAB11B-AS1, GMDS-DT, LY75-CD302, CHURC1-FNTB, RAB4B-EGLN2, MIR4432, LINC01478,
CT69, RORA-AS1, LINC01752, MEF2C-AS1, LINC02608, LINC01583, LINC01169, ZFPM2-AS1, LANCL1-AS1, LINC02822, LINC01221, LINC02210-CRHR1, SOCAR, CSRP3-AS1, LINC01846, LINC02354, LINC02096
